# negative regulation of cell cycle process

Organism: Gallus gallus
Source: Gene Ontology annotations
Aspect: biological process
Evidence codes: IEA electronic annotation

Any process that decreases the rate, frequency or extent of a cellular process that is involved in the progression of biochemical and morphological phases and events that occur in a cell during successive cell replication or nuclear replication events.

Genes annotated directly (3):
- FBXO43 (F-box protein 43): involved in, IEA
- FBXO5 (F-box protein 5): involved in, IEA
- GPER1 (G protein-coupled estrogen receptor 1): involved in, IEA

Further genes annotated to more specific terms (161):
A0A8V0YHD2, A0A8V0YYM3, ABRAXAS1, APC, ATF2, ATM, ATR, ATRIP, ATRX, ATVR1, AVEN, BAZ1B, BLM, BMP4, BMP7, BRCA1, BRCC3, BRD7, BRE, BUB1, BUB1B, CCDC84, CCND1, CCNF, CDC73,
CDK1, CDK2AP2, CDK5RAP2, CDK5RAP3, CDKN1B, CDKN1C, CDKN2B, CDT1, CEP63, CHEK1, CHFR, CHMP2A, CHMP4C, CLOCK, CLSPN, CRLF3, DAB2IP, DACT1, DCUN1D3, DLG1, DNA2, DONSON, DOT1L, DTL, DTX3L,
E2F1, E2F7, E2F8, EIF2AK4, EME1, EME2, ERCC6, FAM107A, FANCD2, FBXO31, FHL1, FOXO4, FZR1, GLTSCR2, GMNN, GPNMB, GPR132, GSG2, H2AX, HINFP, HORMAD1, HORMAD2, HUS1, INHBA, INTS3,
INTS7, KAT2A, KAT2B, KLHL22, KNTC1, LOC426385, MAD1L1, MAD2L1, MAD2L1BP, MBTPS1, MIIP, MOS, MRE11, MRNIP, MSH6, MYO16, NAA10, NABP1, NABP2, NBN, NEK11, NEK2, NME6, PABIR1, PARP9,
PDIK1L, PINX1, PLK1, PLK3, PMS2, PRKDC, PRPF19, PTEN, RAD1, RAD17, RAD21, RAD9A, RAD9B, RB1, RBL1, RBL2, RBM14, RFWD3, RGCC, RINT1, RPA2, RPS27L, SAXO6, SDE2, SKA3,
SMARCA5, SPDL1, STK35, STK38, SUSD2, TAOK1, TAOK3, TEX14, TICRR, TIMELESS, TIPIN, TIPRL, TMEM67, TNKS, TOM1L1, TOM1L2, TOPBP1, TP53BP1, TPR, TRIM37, TRIP13, TSNAX, TTK, UFL1, UIMC1,
USP28, USP44, VPS4A, WAC, WEE1, ZFP36L2, ZFYVE19, ZNF207, ZNF830, ZW10, ZWILCH

Identifier: GO:0010948
Parent terms: is a regulation of cell cycle process; is a negative regulation of cell cycle
Regulates: negatively regulates cell cycle process
Child terms with annotated genes: negative regulation of cytokinesis (5); negative regulation of DNA endoreduplication (2); negative regulation of meiotic nuclear division (5); negative regulation of mitotic nuclear division (26); negative regulation of sister chromatid cohesion (3); negative regulation of centrosome cycle (9); negative regulation of chromosome segregation (22); negative regulation of G0 to G1 transition (2); negative regulation of mitotic spindle assembly checkpoint signaling (2); negative regulation of cell cycle phase transition (135); negative regulation of nuclear cell cycle DNA replication (1); negative regulation of centriole-centriole cohesion (1); negative regulation of centriole elongation (1); negative regulation of mitotic chromosome condensation (2)
